Organism: Homo sapiens
Source: Enrichr library Orphanet Augmented 2021
Set type: genes associated with a disease
Resource: http://www.orphadata.org/

Genes (102):
- ADGRL4 (adhesion G protein-coupled receptor L4)
- BMP1 (bone morphogenetic protein 1)
- PCOLCE (procollagen C-endopeptidase enhancer)
- PARVA (parvin alpha)
- COL6A1 (collagen type VI alpha 1 chain)
- CRYAB (crystallin alpha B)
- SYNPO (synaptopodin)
- DCN (decorin)
- PAPPA (pappalysin 1)
- CSPG4 (chondroitin sulfate proteoglycan 4)
- HSPB6 (heat shock protein family B (small) member 6)
- KANK2 (KN motif and ankyrin repeat domains 2)
- ISLR (immunoglobulin superfamily containing leucine rich repeat)
- C1S (complement C1s)
- ITGBL1 (integrin subunit beta like 1)
- CCN4 (cellular communication network factor 4)
- CHST3 (carbohydrate sulfotransferase 3)
- IGFBP5 (insulin like growth factor binding protein 5)
- PLSCR4 (phospholipid scramblase 4)
- MXRA8 (matrix remodeling associated 8)
- SCARA3 (scavenger receptor class A member 3)
- CALD1 (caldesmon 1)
- SOD3 (superoxide dismutase 3)
- LMOD1 (leiomodin 1)
- EDNRA (endothelin receptor type A)
- ARHGEF17 (Rho guanine nucleotide exchange factor 17)
- LTBP2 (latent transforming growth factor beta binding protein 2)
- EFEMP2 (EGF-like fibulin extracellular matrix protein 2)
- ANTXR1 (ANTXR cell adhesion molecule 1)
- LAMA4 (laminin subunit alpha 4)
- SRPX2 (sushi repeat containing protein X-linked 2)
- SVEP1 (sushi, von Willebrand factor type A, EGF and pentraxin domain containing 1)
- C1R (complement C1r)
- FKBP10 (FKBP prolyl isomerase 10)
- JCAD (junctional cadherin 5 associated)
- PODN (podocan)
- FAT4 (FAT atypical cadherin 4)
- THBS2 (thrombospondin 2)
- SYDE1 (synapse defective Rho GTPase activating protein 1)
- C1QTNF1 (C1q and TNF related 1)
- POSTN (periostin)
- BGN (biglycan)
- EHD2 (EH domain containing 2)
- SULF1 (sulfatase 1)
- ADGRA2 (adhesion G protein-coupled receptor A2)
- CDH11 (cadherin 11)
- COL1A2 (collagen type I alpha 2 chain)
- DENND2B (DENN domain containing 2B)
- OSMR (oncostatin M receptor)
- FBN1 (fibrillin 1)
- COL1A1 (collagen type I alpha 1 chain)
- PHLDB1 (pleckstrin homology like domain family B member 1)
- FIBIN (fin bud initiation factor homolog)
- CERCAM (cerebral endothelial cell adhesion molecule)
- ADAMTSL1 (ADAMTS like 1)
- SSC5D (scavenger receptor cysteine rich family member with 5 domains)
- HTRA1 (HtrA serine peptidase 1)
- COL5A1 (collagen type V alpha 1 chain)
- DDR2 (discoidin domain receptor tyrosine kinase 2)
- LAMB2 (laminin subunit beta 2)
- EFEMP1 (EGF-like fibulin extracellular matrix protein 1)
- C1QTNF5 (C1q and TNF related 5)
- CCN1 (cellular communication network factor 1)
- COL5A2 (collagen type V alpha 2 chain)
- COL16A1 (collagen type XVI alpha 1 chain)
- NTN4 (netrin 4)
- COL6A2 (collagen type VI alpha 2 chain)
- PRRX1 (paired related homeobox 1)
- LOXL2 (lysyl oxidase like 2)
- FLNC (filamin C)
- TNS2 (tensin 2)
- TGFB1I1 (transforming growth factor beta 1 induced transcript 1)
- LOX (lysyl oxidase)
- FKBP9 (FKBP prolyl isomerase 9)
- SRPX (sushi repeat containing protein X-linked)
- KIRREL1 (kirre like nephrin family adhesion molecule 1)
- MMP2 (matrix metallopeptidase 2)
- LUM (lumican)
- FAP (fibroblast activation protein alpha)
- NNMT (nicotinamide N-methyltransferase)
- HSPG2 (heparan sulfate proteoglycan 2)
- LAMB1 (laminin subunit beta 1)
- SLIT3 (slit guidance ligand 3)
- SYNC (syncoilin, intermediate filament protein)
- ANGPTL2 (angiopoietin like 2)
- NID2 (nidogen 2)
- LTBP3 (latent transforming growth factor beta binding protein 3)
- DKK3 (dickkopf Wnt signaling pathway inhibitor 3)
- FSTL1 (follistatin like 1)
- COL4A1 (collagen type IV alpha 1 chain)
- COL3A1 (collagen type III alpha 1 chain)
- TPM2 (tropomyosin 2)
- CCN2 (cellular communication network factor 2)
- CAVIN1 (caveolae associated protein 1)
- FBXL7 (F-box and leucine rich repeat protein 7)
- PDGFRB (platelet derived growth factor receptor beta)
- VASN (vasorin)
- FN1 (fibronectin 1)
- CCDC80 (coiled-coil domain containing 80)
- COL12A1 (collagen type XII alpha 1 chain)
- COL6A3 (collagen type VI alpha 3 chain)
- COL4A2 (collagen type IV alpha 2 chain)

Set: Acromicric dysplasia ORPHA:969
